# XANTHOHUMOL

Organism: Homo sapiens
Source: DGIdb

Targets (6):
- MAPK1 (mitogen-activated protein kinase 1): DTC
- MAPK11 (mitogen-activated protein kinase 11): DTC
- MAPK12 (mitogen-activated protein kinase 12): DTC
- MAPK13 (mitogen-activated protein kinase 13): DTC
- MAPK14 (mitogen-activated protein kinase 14): DTC
- MAPK3 (mitogen-activated protein kinase 3): DTC
